MDH1B (Homo sapiens): relations recorded in curated interaction databases

MDH1B interacts with EPHA3 (IntAct/BioGRID) [PMID 35384245]; STYK1 (IntAct/BioGRID) [PMID 35384245].